# glutamate racemase activity

Organism: Pseudomonas aeruginosa PAO1
Source: Gene Ontology annotations
Aspect: molecular function
Evidence codes: IBA biological aspect of ancestor; IEA electronic annotation

Catalysis of the reaction: L-glutamate = D-glutamate.

Genes annotated directly (1):
- murI (glutamate racemase): enables, IEA; IBA

Identifier: GO:0008881
Parent terms: is a amino-acid racemase activity
